# LIMITED CUTANEOUS SYSTEMIC SCLERODERMA

Organism: Homo sapiens
Source: Enrichr library GWAS Catalog 2025
Set type: genes mapped to variants associated with a trait
Resource: https://www.ebi.ac.uk/gwas

Genes (20):
TLR10, IRF5, DGKQ, SCHIP1, SLC26A1, FCGR2C, GSDMA, ATG5, STAT4, TTC8, IDUA, EXOC2, IRF4, TMEM175, IRF8, TNPO3, IL12A, STAT1, DNASE1L3, FCGR3B
